metaphase chromosome alignment
Macaca mulatta, Gene Ontology annotations

A chromosome localization process whereby chromosomes are positioned in a specific order and orientation at the metaphase plate (spindle equator), during chromosome segregation. This alignment ensures that each daughter cell will receive the correct number of chromosomes during cell division.

Identifier: GO:0051310
Parent terms: is a chromosome localization; part of nuclear chromosome segregation
Child terms with annotated genes: mitotic metaphase chromosome alignment (59); attachment of spindle microtubules to kinetochore (29); meiotic metaphase chromosome alignment (2)
Aspect: biological process
Evidence codes: IBA biological aspect of ancestor; IEA electronic annotation

Genes annotated directly (4):
- CENPF (centromere protein F): involved in, IBA; IEA
- CENPQ (centromere protein Q): involved in, IBA; IEA
- INCENP (inner centromere protein): involved in, IBA
- SPICE1 (spindle and centriole associated protein 1): involved in, IBA; IEA

Genes annotated directly: involved in, IEA (10):
GEM, KIF2B, MEIOC, KIF2C, SKA1, TRAPPC12, MAP1S, KIF22, SKA3, CENPE

Further genes annotated to more specific terms (68):
- BOD1 (biorientation of chromosomes in cell division 1)
- A0A1D5QK65
- NUF2 (NUF2 component of NDC80 kinetochore complex)
- CHMP4A (charged multivesicular body protein 4A)
- SPC25 (SPC25 component of NDC80 kinetochore complex)
- ZW10 (zw10 kinetochore protein)
- MIS12 (MIS12 kinetochore complex component)
- SGO1 (shugoshin 1)
- KIFC1 (kinesin family member C1)
- SPDL1 (spindle apparatus coiled-coil protein 1)
- KPNB1 (karyopherin subunit beta 1)
- ZWINT (ZW10 interacting kinetochore protein)
- CHMP2B (charged multivesicular body protein 2B)
- TM9SF1 (transmembrane 9 superfamily member 1)
- SPC24 (SPC24 component of NDC80 kinetochore complex)
- PIBF1 (progesterone immunomodulatory binding factor 1)
- CHAMP1 (chromosome alignment maintaining phosphoprotein 1)
- RAB11A (RAB11A, member RAS oncogene family)
- CHMP2A (charged multivesicular body protein 2A)
- CENPA (centromere protein A)
- NUDC (nuclear distribution C, dynein complex regulator)
- VPS4B (vacuolar protein sorting 4 homolog B)
- H3Y1 (H3.Y histone 1)
- ABRAXAS1 (abraxas 1, BRCA1 A complex subunit)
- ABRAXAS2 (abraxas 2, BRISC complex subunit)
- SKA2 (spindle and kinetochore associated complex subunit 2)
- ZNF207 (zinc finger protein 207)
- NUP62 (nucleoporin 62)
- KIF18A (kinesin family member 18A)
- CHMP1B (charged multivesicular body protein 1B)
- CHMP4C (charged multivesicular body protein 4C)
- A0A5F8A6J7
- H3-3B (H3.3 histone B)
- CUL3 (cullin 3)
- BECN1 (beclin 1)
- SOX7 (SRY-box transcription factor 7)
- VPS4A (vacuolar protein sorting 4 homolog A)
- DCTN2 (dynactin subunit 2)
- KNL1 (kinetochore scaffold 1)
- CHMP3 (charged multivesicular body protein 3)
- MAD1L1 (mitotic arrest deficient 1 like 1)
- KIF14 (kinesin family member 14)
- CHMP6 (charged multivesicular body protein 6)
- EML4 (EMAP like 4)
- EML3 (EMAP like 3)
- CENPC (centromere protein C)
- SNTB2 (syntrophin beta 2)
- TTK (TTK protein kinase)
- CEP57 (centrosomal protein 57)
- NDC80 (NDC80 kinetochore complex component)
- ANKRD53 (ankyrin repeat domain 53)
- RRS1 (ribosome biogenesis regulator 1 homolog)
- CHMP7 (charged multivesicular body protein 7)
- CHMP4B (charged multivesicular body protein 4B)
- CEP57L1 (centrosomal protein 57 like 1)
- CHMP5 (charged multivesicular body protein 5)
- CDCA8 (cell division cycle associated 8)
- RAB24 (RAB24, member RAS oncogene family)
- TEX14 (testis expressed 14, intercellular bridge forming factor)
- PSRC1 (proline and serine rich coiled-coil 1)
- RB1 (RB transcriptional corepressor 1)
- BUB3 (BUB3 mitotic checkpoint protein)
- AURKB (aurora kinase B)
- CCNB1 (cyclin B1)
- CDC23 (cell division cycle 23)
- CDT1 (chromatin licensing and DNA replication factor 1)
- CCDC66 (coiled-coil domain containing 66)
- MAPRE1 (microtubule associated protein RP/EB family member 1)
